Organism: Homo sapiens
Source: Probes & Drugs

Targets (4):
- CHRM1 (cholinergic receptor muscarinic 1): cellular pActivity 4.57
- CHRM2 (cholinergic receptor muscarinic 2): biochemical pActivity 4.56
- NR3C1 (nuclear receptor subfamily 3 group C member 1): agonist; drug target
- HIF1A (hypoxia inducible factor 1 subunit alpha): biochemical pActivity 7.7

Compound: dexamethasone phosphate
